# cellular response to external biotic stimulus

Organism: Homo sapiens
Source: Gene Ontology annotations
Aspect: biological process
Evidence codes: IEA electronic annotation

Any process that results in a change in state or activity of a cell (in terms of movement, secretion, enzyme production, gene expression, etc.) as a result of an external biotic stimulus, an external stimulus caused by, or produced by living things.

Genes annotated directly (1):
- CDA (cytidine deaminase): involved in, IEA

Identifier: GO:0071217
Parent terms: is a response to external biotic stimulus; is a cellular response to biotic stimulus; is a cellular response to external stimulus
